Ebola virus disease
Rattus norvegicus, Rat Genome Database disease ontology annotations

A viral infectious disease that is a hemorrhagic fever, has material basis in Bundibugyo virus (Orthoebolavirus bundibugyoense), Sudan ebolavirus (Orthoebolavirus sudanense), Tai Forest ebolavirus (Orthoebolavirus taiense), or Zaire ebolavirus (Orthoebolavirus zairense), which are transmitted by contact with the body fluids of an infected animal or person, transmitted by contaminated fomites, or transmitted by infected medical equipment. The infection has symptom fever, has symptom headache, has symptom joint pain, has symptom muscle aches, has symptom sore throat, has symptom weakness, has symptom diarrhea, has symptom vomiting, has symptom stomach pain, has symptom rash, has symptom red eyes, has symptom hiccups, and has symptom internal and external bleeding.

Identifier: DOID:4325
Synonyms: Ebola; Ebola disease; Ebola hemorrhagic fever; Ebola Infection; Ebola virus infection
Parent terms: is a Filoviridae Infections; is a Viral Hemorrhagic Fevers
Evidence codes: ISO sequence orthology

Genes annotated directly (2):
- Cd163 (CD163 molecule): exacerbates, ISO PMID:30666927
- Il3 (interleukin 3): ISO PMID:20957152
